negative regulation of histone H3-K4 methylation (GO:0051572)
Homo sapiens, miEAA, GO Annotations indirect mature

microRNAs (6):
- hsa-miR-137-3p
- hsa-miR-155-5p
- hsa-miR-23b-3p
- hsa-miR-329-3p
- hsa-miR-500a-5p
- hsa-miR-708-5p
